Compound: ZK-93423
Species: Homo sapiens
Database: Probes & Drugs

Targets (20):
- ALDH1A1 (aldehyde dehydrogenase 1 family member A1): biochemical pActivity 4.45
- GABRA1 (gamma-aminobutyric acid type A receptor subunit alpha1): biochemical pActivity 9.3
- GABRA2 (gamma-aminobutyric acid type A receptor subunit alpha2): biochemical pActivity 9.3
- GABRA3 (gamma-aminobutyric acid type A receptor subunit alpha3): biochemical pActivity 9.3
- GABRA4 (gamma-aminobutyric acid type A receptor subunit alpha4): biochemical pActivity 9.3
- GABRA5 (gamma-aminobutyric acid type A receptor subunit alpha5): biochemical pActivity 9.3
- GABRA6 (gamma-aminobutyric acid type A receptor subunit alpha6): biochemical pActivity 9.3
- GABRB1 (gamma-aminobutyric acid type A receptor subunit beta1): biochemical pActivity 9.3
- GABRB2 (gamma-aminobutyric acid type A receptor subunit beta2): biochemical pActivity 9.3
- GABRB3 (gamma-aminobutyric acid type A receptor subunit beta3): biochemical pActivity 9.3
- GABRD (gamma-aminobutyric acid type A receptor subunit delta): biochemical pActivity 9.3
- GABRE (gamma-aminobutyric acid type A receptor subunit epsilon): biochemical pActivity 9.3
- GABRG1 (gamma-aminobutyric acid type A receptor subunit gamma1): biochemical pActivity 9.3
- GABRG2 (gamma-aminobutyric acid type A receptor subunit gamma2): biochemical pActivity 9.3
- GABRG3 (gamma-aminobutyric acid type A receptor subunit gamma3): biochemical pActivity 9.3
- GABRP (gamma-aminobutyric acid type A receptor subunit pi): biochemical pActivity 9.3
- GABRQ (gamma-aminobutyric acid type A receptor subunit theta): biochemical pActivity 9.3
- HPGD (15-hydroxyprostaglandin dehydrogenase): biochemical pActivity 4.5
- MAPT (microtubule associated protein tau): biochemical pActivity 5.48
- RORC (RAR related orphan receptor C): biochemical pActivity 5.35
